Gene list: hsa-miR-21-5p
Species: Homo sapiens
Database: Harmonizome dataset MiRTarBase microRNA Targets
Link: http://mirtarbase.mbc.nctu.edu.tw/php/detail.php?mirtid=MIRT000019
Set type: microRNA
Association: target gene-microRNA associations from low-throughput or high-throughput microRNA targeting studies
Measurement: association by data aggregation

Genes (489):
ZNF587, MSH2, LIFR, SLC16A10, FAM20B, TM9SF3, TSHZ3, RAI14, TMX4, ADGRG2, DERL1, TET1, CDK19, RASGRP3, MDM4, PIK3R1, UGGT1, TNFAIP3, VEGFA, KBTBD6, UBR3, HS3ST3B1, DDX46, ZBTB20, VPS36,
ANKRD46, BASP1, AKT2, RAB22A, PER3, EDIL3, USP7, OSBPL3, TRIM33, SMARCA4, DUSP10, GPD2, TOP2A, LAMP2, STRBP, SYNE2, TNFRSF11B, DDHD2, ATRX, MRAP2, CCL20, VASH2, ZBTB47, DMD, SUZ12,
KAT6A, RPS6KA3, CLCN5, ALMS1, SLMAP, PURB, ECI2, ITSN2, NSD3, TGIF1, TRIM38, PDHA2, MTAP, UTRN, NSD2, GPAM, ELOVL4, RESF1, LNPK, PPIF, NR2C2, NT5C2, FMOD, SLC5A3, WNK1,
ASRGL1, NETO2, CORO2A, ZNF292, MALT1, PPFIA4, FAM217B, GLCCI1, PFKFB2, CD47, BTBD7, ZNF532, GOLGA4, VPS26A, EXOC8, FAS, PREPL, SNX30, KLHL42, SAR1A, BOC, LPGAT1, OSR1, SOX2, GLG1,
APAF1, AFTPH, PBRM1, USP34, SEC63, PGRMC2, TIMP3, MEIS1, TENT5A, CEP97, GAPVD1, SAMD5, PTPN14, MOXD1, SPATS2L, MYEF2, COL5A2, RHOQ, HERPUD2, PALS1, MGA, SPIN1, JMY, PIK3C2A, PLAT,
WDR7, TTC33, RAB6C, GPD1L, FBXL2, SMAD7, SLC9A6, E2F2, EXOC5, TPM1, ACBD5, PTK2, KBTBD7, PYM1, DUSP8, YOD1, MTPN, ZNF217, E2F1, RTN4, RAB6A, BAZ1B, BTBD3, APOLD1, ZMYM2,
CCDC34, NIPBL, HAPLN1, LRRC57, DAAM1, RAB11FIP2, AGGF1, OSBPL1A, HECTD1, DCAF8, PIAS3, ANP32A, ELAVL4, ENAH, ADNP, FASLG, SRSF11, TESK2, STAG2, TCF21, POLR3B, B3GALNT1, SOD3, PTPDC1, SGCB,
SKP2, LIMCH1, TRIM2, NCAPG, RALGPS2, MTMR9, ITPRID2, ZNF207, TRIM59, COBLL1, AUTS2, SNRK, SESN1, GRPEL2, SACM1L, TUBGCP5, SERAC1, PLOD3, ARMCX3, MMP2, PDCD4, GTF2I, PROSER1, CCT6A2P, KLHL15,
FKBP5, RP2, ACTR2, EPM2A, ZFYVE16, ATF2, ZBTB38, TLCD4, DDR2, CKAP5, LONRF2, CDC25A, YME1L1, TP63, SCRN1, BCL2, SRPK2, CDK2AP1, LYRM7, PCBP1, DSE, PRKCE, EIF4EBP2, NFAT5, LRRFIP1,
TMEM245, APPL1, CERS6, DAXX, GNB4, B3GNT5, TGFB2, ARID4A, ARHGEF12, FAXDC2, SLAIN2, APC, SASH1, CNTRL, JPH1, MIB1, RB1, FANCI, MORC3, MOAP1, MKNK2, PRPF39, SGK3, MRPS10, EIF2S1,
TNRC6B, PTEN, GTF2A1, ATAD2B, PTX3, CDK6, CEMIP2, TGFBI, CLIP4, NCOA3, CPEB3, TRAPPC2, PTAR1, DMTF1, MAP3K2, ZRANB1, PHF20, PHIP, ESYT2, GNE, STXBP5, RAPH1, PLPP1, TXLNGY, TNS3,
OLR1, HPS5, MAP3K1, PTPN3, PRICKLE2, ICAM1, RABGAP1, VPS54, MTMR12, STAT3, TRPM7, SLC26A2, PARP1, PRKAB2, CYP4V2, RRAGC, TAF5, MEF2C, KIFAP3, RPS7, SLK, REV1, ETNK1, TGFBR2, MUC1,
RMND5A, MYC, NBEA, CCDC14, CRYBG1, THOC2, DOCK5, TGFB1, DTX3L, ZNF326, ISCU, FOXN3, EGFR, AGO4, TOPORS, ATP2B4, PRRC1, NFKB1, PURA, TBL1XR1, SNRNP48, SPRY2, DLG1, BCL6, FILIP1L,
ZNF367, NAA30, LCORL, GXYLT2, WNT5A, RHOB, ZNF667, DCP1A, PHF20L1, SOCS5, DCAF10, PAG1, SREK1, NFIB, FERMT2, FIGN, FAM3C, FBXL17, REST, ZYG11B, NUBPL, ANKRD28, SLC31A1, ATP11B, RAPGEF6,
AKAP9, CEP152, TAF1, CYBRD1, HYCC2, LDAH, PHTF1, CCNG1, HOXA9, SCAF11, PIGX, ACAT1, USP47, ZBTB8A, CALD1, LATS1, EPHA4, RECK, CAPRIN1, HNRNPK, SPG11, SOX5, TNPO1, DOCK7, CCR1,
LMBR1, DOCK4, SESTD1, LIN7C, KNL1, PLD1, AGO2, RDH11, PALLD, RUFY3, TIAM1, WFS1, LARS1, PPM1L, FNBP1, MYO9A, PAN3, UBR5, WNK3, FBXO3, MGAT4A, KLF5, CLOCK, ARHGAP21, IL1B,
TGFBR3, PARP9, VPS13A, PDGFD, RASEF, MEF2A, MYCBP2, KLHL27, NUFIP2, AP3M1, PLEKHA1, WWC2, NIN, PTBP3, KLHL24, JADE1, NEK1, SERPINB5, EIF4A2, DDX3X, PTGFR, GNAQ, HMGB3, KLF9, OTUD1,
PTGR3, PELI1, SMC1A, HNRNPH1, SLC17A5, RSPRY1, ATMIN, ERBB2, MMP9, IREB2, NKTR, MARCKS, DDAH1, SOCS4, IVNS1ABP, TPRG1L, TSNAX, JAG1, ZNF35, JADE3, PHACTR2, ELOVL7, SFXN1, FBXO11, TP53BP2,
PPARA, RSF1, CSNK1A1, PKD2, BRCA1, TLR4, PM20D2, NCSTN, DYNC1LI2, RNF11, DNAAF9, EIF5, SEMA5A, MEGF9, SERPINI1, MSH6, SOWAHC, FMR1, BMPR2, REV3L, ST6GAL1, MON2, PKNOX1, BTG2, BCAT1,
MBNL1, SMNDC1, PIGN, TMEM147, ABCD3, FUBP1, GID4, DOCK10, SPTLC3, AHSA2P, SP1, RASGRP1, PBX1, BDH2
